Disease: Noonan syndrome
Species: Mus musculus
Database: Rat Genome Database disease ontology annotations
Description: A RASopathy that is characterized by mildly unusual facial features, short stature, heart defects, bleeding problems, skeletal malformations, and many other signs and symptoms.
Identifier: DOID:3490
Synonyms: familial Turner syndrome; female pseudo Turner syndrome; male Turner's syndrome; Male Turner Syndrome; Noonan's syndrome; Noonan Ehmke Syndrome
Parent terms: is a monogenic disease; is a RASopathy; is a congenital heart disease; is a connective tissue disease; is a Craniofacial Abnormalities
Child terms with annotated genes: Noonan syndrome 1 (16); Noonan syndrome 2 (1); Noonan syndrome 3 (4); Noonan syndrome 4 (1); Noonan syndrome 5 (1); Noonan syndrome 6 (1); Noonan syndrome 7 (1); Noonan syndrome 8 (1); Noonan syndrome 9 (1); Noonan syndrome 10 (1); neurofibromatosis-Noonan syndrome (3); Noonan syndrome 13 (1); Noonan syndrome 11 (1); Noonan syndrome 12 (1); Noonan Syndrome 14 (1); Noonan Like Syndrome (7)
Evidence codes: IAGP association of genotype and phenotype; IEP expression pattern; IMP mutant phenotype; ISO sequence orthology

Genes annotated directly (29):
- Apaf1 (apoptotic peptidase activating factor 1): IAGP from MouseDO
- Braf (B-Raf proto-oncogene, serine/threonine kinase): ISO from ClinVar PMID:11313766; ISO from CTD PMID:17703371
- Epha2 (Eph receptor A2): ISO from CTD PMID:22845314
- F11 (coagulation factor XI): ISO PMID:3354599
- Hras (Hras proto-oncogene, GTPase): ISO from CTD PMID:17703371
- Igf1 (insulin-like growth factor 1): IEP PMID:22371576 | treatment, ISO PMID:16263833
- Igfals (insulin-like growth factor binding protein, acid labile subunit): ISO PMID:16263833
- Kat6b (K(lysine) acetyltransferase 6B): IAGP from MouseDO; IMP PMID:21804188
- Kras (Kras proto-oncogene, GTPase): IMP PMID:25359213; ISO from ClinVar PMID:10590419; ISO PMID:16474405; 1 more
- Lrrc56 (leucine rich repeat containing 56): ISO from ClinVar PMID:11150980
- Lztr1 (leucine-zipper-like transcriptional regulator, 1): IMP PMID:32175818; ISO from ClinVar PMID:16199547; ISO PMID:30872527; 1 more
- Map2k1 (mitogen-activated protein kinase kinase 1): ISO from ClinVar PMID:17366577; ISO from CTD PMID:17703371
- Map2k2 (mitogen-activated protein kinase kinase 2): ISO from ClinVar PMID:17366577; ISO from CTD PMID:17703371
- Nras (Nras proto-oncogene, GTPase): ISO from ClinVar PMID:17671181; ISO from CTD PMID:19966803
- Plat (plasminogen activator, tissue): ISO PMID:20686427
- Plg (plasminogen): ISO PMID:20686427
- Ppp1cb (protein phosphatase 1 catalytic subunit beta): ISO from ClinVar PMID:25741868
- Ptpn11 (protein tyrosine phosphatase, non-receptor type 11): IMP PMID:22371576; ISO from ClinVar PMID:000037664; ISO PMID:11992261; 3 more
- Raf1 (Raf1 proto-oncogene, serine/threonine kinase): IMP PMID:21339642; ISO from ClinVar PMID:11447113; ISO from CTD PMID:17603482; 3 more
- Rasa2 (RAS p21 protein activator 2): ISO PMID:25049390; ISO from ClinVar PMID:25741868
- Rit1 (Ras-like without CAAX 1): IMP PMID:30872527; IMP PMID:30898653; ISO from ClinVar PMID:23765226; 3 more
- Rras (RAS oncogene related): ISO from ClinVar PMID:17576681
- Rras2 (RAS oncogene related 2): ISO from ClinVar PMID:17656362
- Serpine1 (serine (or cysteine) peptidase inhibitor, clade E, member 1): ISO PMID:20686427
- Shoc2 (Shoc2, leucine rich repeat scaffold protein): ISO from CTD PMID:19684605; ISO from ClinVar PMID:19684605
- Snapc5 (small nuclear RNA activating complex, polypeptide 5): ISO from ClinVar PMID:28492532
- Sos1 (SOS Ras/Rac guanine nucleotide exchange factor 1): ISO from ClinVar PMID:11333268; ISO from CTD PMID:17603482; ISO PMID:20683980
- Sos2 (SOS Ras/Rho guanine nucleotide exchange factor 2): ISO from ClinVar PMID:25741868
- Spred1 (sprouty protein with EVH-1 domain 1, related sequence): ISO from ClinVar PMID:28492532

Genes annotated directly: ISO from ClinVar (4):
Erf Crebbp Arid1b Cbl

Further genes annotated to more specific terms (9):
- Gjb2 (gap junction protein, beta 2)
- Mapk1 (mitogen-activated protein kinase 1)
- Mras (muscle and microspikes RAS)
- Nf1 (neurofibromin 1)
- Nod2 (nucleotide-binding oligomerization domain containing 2)
- Pts (6-pyruvoyl-tetrahydropterin synthase)
- Rala (Ras like proto-oncogene A)
- Spred2 (sprouty-related EVH1 domain containing 2)
- Ywhaz (tyrosine 3-monooxygenase/tryptophan 5-monooxygenase activation protein, zeta polypeptide)
